Set: CTNNB1-20460455-HCT116-HUMAN
Species: Homo sapiens
Database: Harmonizome dataset ChEA Transcription Factor Binding Site Profiles
Study: PMID:20460455
Set type: transcription factor binding site profile
Association: gene-transcription factor binding site profile associations from low-throughput or high-throughput transcription factor functional studies
Measurement: association by data aggregation

Genes (972):
A1CF, AAA1, ABCA8, ABCC1, ABCC3, ABCC9, ABLIM1, ABLIM2, ABTB3, ACOXL, ACSF2, ACSL5, ACTB, ACY3, ADAM12, ADAM19, ADAM9, ADAMTS12, ADAT2, ADCY8, ADGRD1, ADK, ADNP, ADTRP, AFAP1L2,
AFF4, AGAP1, AGAP11, AGBL1, AGPAT4, AHCYL2, AIMP2, AK8, AKAP1, AKAP6, AKIRIN1, AKT3, ALKBH8, ALPK2, AMOTL2, AMZ2, ANGPT1, ANGPT2, ANK2, ANKRA2, ANKRD11, ANKRD17, ANKRD24, ANKRD28, ANKRD30BL,
ANKS1A, ANO1, ANO4, ANTKMT, ANXA11, ANXA13, ANXA2, AP1S3, AP2B1, AP3B1, APBA1, APBA3, APLF, ARAP2, ARFGEF1, ARGLU1, ARHGAP15, ARHGAP26, ARHGEF10L, ARHGEF26, ARHGEF3, ARL8B, ARMH3, ARSG, ASAP2,
ASB1, ASCC1, ASIC4, ASPH, ATF1, ATOH8, ATP10B, ATP6V0A1, ATP6V1G2, ATP8B3, ATP9A, ATXN1, ATXN10, ATXN2L, ATXN7L1, AXIN2, AZIN1, B4GALT5, B9D1, BAIAP2, BARD1, BAZ1A, BBC3, BCAN, BCAS3,
BCL2, BFSP2, BHLHE40, BLK, BLTP3B, BMAL1, BMERB1, BMPR1B, BRCA1, BRIP1, BRPF1, BTBD17, BTBD9, BTRC, C10orf90, C12orf56, C1orf115, C1QC, C2orf80, C4orf46, C5, CACNA1A, CACNB1, CACNG4, CACUL1,
CADPS2, CALB1, CAMK2D, CAMSAP1, CAMTA1, CANT1, CAP2, CAPN2, CAPZB, CARMIL1, CATSPERB, CATSPERT, CBFA2T3, CCBE1, CCDC43, CCDC50, CCDC78, CCDC90B, CCN4, CCNP, CCP110, CD151, CDC27, CDC73, CDK13,
CDK6, CDKAL1, CDKN2B-AS1, CEBPE, CELSR1, CENPN, CENPT, CEP112, CEP128, CEP135, CEP85L, CERKL, CERS6, CFAP221, CFTR, CHCHD4, CHI3L1, CHRDL2, CKS1B, CLEC16A, CLMB, CLNK, CLTC, CLVS1, CLYBL,
CMTM7, CNBD1, CNEP1R1, CNST, COA5, COA6, COL4A3, COL6A5, COLGALT2, COPA, CORO1C, COX10, COX15, CPD, CPE, CPED1, CPQ, CREB5, CREBBP, CRISPLD2, CRTC3, CRYL1, CSF2RB, CSK, CSMD2,
CSNK1D, CSRNP1, CTBP1, CTBP2, CTHRC1, CTNND1, CTSB, CUBN, CUEDC1, CUL9, CUX1, CWF19L1, CXXC5, CYB5R5, CYP39A1, CYP4F12, DAAM2, DAPK2, DCAKD, DDR2, DDX10, DDX27, DEAF1, DEK, DGCR2,
DHDDS, DHRS3, DICER1, DIP2B, DIXDC1, DKK2, DLG2, DLGAP1, DLX2, DNAH10, DNAH12, DNAI3, DNAJB1, DNAJB6, DNAJC6, DNMBP, DNMBP-AS1, DNPH1, DOCK9, DPP10, DPP9, DRC10, DSG4, DSP, DTL,
DUSP14, DUSP16, DUSP5, DXO, DYM, DYNLT2, DYSF, E4F1, EBF2, ECE1, EDAR, EEPD1, EGFR, EGLN3, EHBP1, EHF, EIF2AK1, EIF4E, ELMO1, EML4, ENAH, ENC1, ENPEP, ENTPD7, ENTREP2,
EPAS1, EPB41L4B, EPHB2, EPN1, EPS15, EPS8L2, ERBB4, ERCC5, ERLIN1, ERMARD, ERMP1, ERP44, ESPNP, ESYT2, ETFDH, ETV1, ETV6, EVA1C, EVL, EZH2, FAM107B, FAM13A, FAM151B, FAM180A, FAM193A,
FAM234A, FAM27C, FARS2, FAT3, FBXL17, FBXL18, FBXO32, FBXO7, FECH, FERMT2, FGGY, FHAD1, FKBP5, FLNB, FLOT1, FMNL1, FN1, FNBP1, FOXJ2, FOXK1, FOXN3, FRAS1, FRK, FRMD5, FRMD6,
FRMPD2, FRS2, FSTL4, FXR2, FYB1, FYN, GALNT13, GALNT18, GALNT7, GALNTL6, GARNL3, GARRE1, GAS7, GATAD2B, GATB, GATD1, GBF1, GDE1, GLG1, GMDS, GNAI1, GNAQ, GNAZ, GNE, GNG7,
GOLGA4, GPAT3, GPATCH3, GPHN, GPLD1, GPR55, GPT2, GRHL3, GRIA4, GRIN2B, GRM1, GRM7, GSG1L, GSR, GSTO2, GTF2IRD1, GUCY2GP, GULP1, H1-7, HABP4, HBB, HBG2, HCN2, HDAC4, HDHD5,
HECA, HECW1, HECW2, HELLS, HERPUD1, HES1, HEXD, HFM1, HGD, HGF, HHIPL2, HK3, HMG20A, HMGN2, HNRNPR, HOXA3, HPSE2, HS6ST3, HSH2D, HYDIN, IDH1, IDH3G, IER3, IGF2BP1, IGF2BP3,
IGFN1, IGSF8, IK, IL12A, IL17RD, IL21R, IL2RB, ILDR2, ILRUN, INPP4B, INTS9, IPCEF1, IRAG1, IRAK2, IRS1, ISX, ITFG1, ITGA2, ITGB5, ITPR1, ITPR2, ITPRID1, JARID2, JAZF1, JMJD1C,
KANK1, KANSL1, KAT2B, KATNAL2, KCNB2, KCNIP4, KDM3A, KIAA0825, KIAA0930, KIAA1191, KIAA1958, KIF11, KIF1B, KIF2A, KIRREL1, KLF9, KLHDC4, KLHL22, KLHL32, KLHL6, KMT2C, KRT39, KRTAP4-9, KRTAP5-10, LAMA2,
LAMA4, LARP4, LASP1, LCLAT1, LDLR, LDLRAD3, LDLRAD4, LEPR, LETM1, LGR4, LGR5, LGTN, LIMA1, LIN9, LINC00240, LIPH, LIX1, LLGL1, LOC100270746, LOC284632, LONRF2, LRMDA, LRP1, LRRC40, LRRFIP1,
LSAMP, LSR, LYPD6B, LYRM1, LYRM4, MACF1, MACO1, MAGI1, MALL, MALT1, MAMDC2, MAN1A1, MAP2K4, MAP2K6, MAPT, MARCKS, MARK3, MAST4, MATN2, MBNL2, MBP, MC1R, MCC, MCCC2, MCL1,
MCMBP, MCMDC2, MCPH1, MDS2, MED12L, MED13, MED13L, MED19, MET, METRNL, MFHAS1, MFN2, MGAM, MGAT3, MID1, MINK1, MKNK2, MLLT6, MMP20, MOGS, MOSPD1, MPDU1, MPP7, MROH1, MROH9,
MRPL54, MRPS28, MRPS31, MRPS5, MSANTD2, MSI2, MSR1, MSRA, MSRB3, MT1B, MTHFD1L, MTHFD2L, MTX2, MYBPH, MYC, MYCBP2, MYCT1, MYEOV, MYO18B, MYO1B, MYO1C, MYO1D, MYO1E, MYOC, NAA30,
NAALADL2, NABP1, NAV2, NAV3, NDST3, NDUFA13, NDUFA2, NDUFA9, NDUFAF6, NDUFB9, NECAB1, NEDD9, NEIL1, NEURL1, NF1, NFE2L2, NFIB, NFKBIL1, NHLRC2, NHLRC3, NIPAL1, NIPAL2, NIPBL, NOLC1, NPRL2,
NPSR1, NPY4R, NR2F2, NR4A1, NR6A1, NRCAM, NRG2, NSD3, NSG2, NSMCE2, NSMF, NT5C2, NTSR1, NUAK2, NUTF2, NXN, OCLN, ODAD1, OGA, OGFOD3, OGG1, OLA1, OR2AG1, OR51S1, OSBPL3,
OSTCP1, OXR1, P4HB, PACS2, PADI3, PALD1, PALLD, PALS1, PAM, PAPSS1, PAQR5, PARD3, PARD3B, PARN, PARP2, PATJ, PAX2, PBX1, PCBD2, PCBP2, PCCA, PCDH7, PCDH9, PCSK5, PCYT2,
PDE11A, PDE3A, PDE3B, PDE4B, PDE4DIP, PDGFC, PDS5A, PDZRN3, PGAP1, PGCKA1, PGLS, PGM1, PHACTR1, PHF13, PHF2, PHLDB2, PIERCE1, PIK3CD, PINX1, PITPNC1, PITPNM2, PKD1L1, PKHD1, PKN1, PLA2G4A,
PLCH1, PLCXD2, PLD4, PLEKHM3, PLXNA4, PMF1, PNPLA3, PNPLA7, PNRC2, POLR2L, PPARD, PPARG, PPFIA4, PPIL1, PPM1H, PPP1R9B, PPP3CA, PPP6C, PPP6R3, PPRC1, PRAG1, PRKAA2, PRKACB, PRKCA, PRKCB,
PRKCE, PRKD2, PRKDC, PRKN, PRMT7, PROM1, PROSER1, PSD3, PSMA1, PSMA8, PSMC3IP, PTCH1, PTGR2, PTK6, PTP4A2, PTPN14, PTPRE, PTPRN2, R3HDM1, RAB11FIP1, RAB20, RAB30, RAB31, RAB3C, RABEP2,
RAD51B, RAI1, RANBP1, RANBP17, RAP1GAP2, RAP2A, RAPGEF4, RAPGEF5, RASSF3, RBFOX2, RBSN, RCC1L, RDH10, RDX, REPS1, RESF1, RETREG3, RFC1, RGS7, RHBDD1, RHOBTB1, RIPPLY3, RNF13, RNF130, RNF19A,
RNF43, RNF8, RO60, ROR2, RPL37A, RPL7, RPLP0P2, RPP25, RPS6KC1, RRAS2, RRM2B, RSF1, RSPH14, RTEL1, RTKN, RUNX1, RUNX2, RXRA, SAA3P, SAE1, SAMD12, SARS2, SATB1, SAXO1, SBNO2,
SBSPON, SCN1A, SCN2A, SCN5A, SCRN1, SCUBE2, SDK1, SDK2, SEC11A, SECTM1, SEMA4D, SENP5, SEPTIN9, SERINC5, SERTAD4, SERTAD4-AS1, SESTD1, SETD5, SF3A1, SH3PXD2A, SHB, SHBG, SHC1, SHOC2, SIK2,
SIPA1L2, SIRT6, SIRT7, SLA2, SLC10A6, SLC12A2, SLC16A3, SLC16A6, SLC1A1, SLC20A2, SLC22A23, SLC25A27, SLC32A1, SLC37A1, SLC37A2, SLC38A12, SLC39A11, SLC39A8, SLC5A10, SLC7A6OS, SLCO5A1, SMAD3, SMAD7, SMPD1, SNORA12,
SNTB1, SNTG1, SORBS1, SORCS3, SOX15, SP5, SPATA20, SPATS2, SPATS2L, SPC24, SPEN, SPIDR, SRSF1, SRSF10, SRSF11, SSH1, SSR4, ST3GAL6, ST6GALNAC4, STAB2, STARD13, STAT3, STAT6, STAU2, STEAP3,
STEAP4, STK3, STK39, STN1, STOM, STPG1, STRN4, STX16, SUFU, SULF1, SULT2B1, SUMO1P1, SUPT3H, SUSD5, SYN2, SYT1, SYTL3, TACC2, TAFA4, TATDN1, TAX1BP1, TBC1D1, TBC1D16, TBC1D5, TBCD,
TBL1XR1, TBX10, TCF7L2, TDRP, TEAD1, TESC, TESK2, TEX36, TGFB2, TGFBR2, TGFBR3, TGIF1, THADA, THAP11, THRA, TIMM17A, TJP1, TLK2, TM9SF2, TMCO6, TMEM11, TMEM143, TMEM190, TMEM43, TMEM51,
TMEM51-AS1, TMEM8B, TMOD3, TMTC2, TMX2, TNFRSF13C, TNFRSF1B, TNIK, TNRC18, TOM1L2, TONSL, TOX2, TPGS1, TPRG1, TRAPPC3, TRAPPC3L, TRAPPC9, TRIB1, TRIM8, TRIO, TRMT2A, TRMT9B, TRNAU1AP, TSHR, TSHZ2,
TSPAN5, TSSK6, TTN, TXNDC16, TYW1B, UBE2E2, UBE2H, UBE4B, UCA1, UFC1, UPB1, UPP1, USH2A, USP1, USP37, USP47, USP53, UTP15, UTP20, UTRN, UTS2B, UVRAG, VAV2, VMP1, VPS13D,
VPS28, VTI1A, VTRNA1-2, WDR36, WDR38, WDR45B, WDR62, WDR74, WFIKKN2, WHR1, WNT16, XRCC5, XTBD1, XXYLT1, YAP1, YARS1, YWHAB, ZBED5, ZBTB20, ZBTB44, ZCCHC14, ZDHHC18, ZDHHC22, ZDHHC7, ZGRF1,
ZHX2, ZHX3, ZKSCAN5, ZMPSTE24, ZMYM4, ZMYND10, ZNF212, ZNF236, ZNF365, ZNF385B, ZNF503-AS2, ZNF507, ZNF598, ZNF655, ZNF697, ZNF704, ZNF827, ZNF833P, ZNF862, ZNRF1, ZNRF3, ZSCAN20
